ZNF512 (zinc finger protein 512)
Homo sapiens, DoRothEA, low-confidence levels D and E

Confidence scale: A (highest, curated) to E (lowest, predicted from motifs or co-expression)

Confidence E, positive mode of regulation (454):
AAAS, ABHD10, ABI2, ACBD4, ACBD6, ACD, ACYP1, ADIPOR1, ADPRM, AGBL3, AGER, AGK, ALG6, ALG9, ANAPC4, ANAPC7, ANGEL2, ANKAR, ANKRD10, ANKRD49, ANKS3, AP3M2, AP4B1, APTX, ARHGEF6,
ARMCX2, ATF2, ATG12, ATP6V1G2, ATXN2, BBIP1, BBS4, BBS7, BCLAF3, BRAF, BTN2A1, BUB3, C12orf76, C15orf40, C19orf44, C1orf52, C2orf81, C8orf44, CAPRIN2, CBY1, CCDC180, CCDC30, CCDC66, CCDC81, CCS,
CDC16, CDK20, CDKL3, CDPF1, CEP162, CEP290, CEP43, CEP44, CEP70, CEP89, CERS5, CFAP91, CFDP1, CHIC1, CHMP4A, CHTOP, CIBAR1, CMC1, CNOT10, CNPY2, CNPY4, COA5, COMMD3, COPS7B, CPSF6,
CPSF7, CRAMP1, CRBN, CRLF3, CRYGS, CRYZL1, CSTF3, CTPS2, CYB561A3, CZIB, DCAKD, DCP1B, DCP2, DCUN1D4, DDX17, DEF8, DFFB, DIDO1, DLG4, DMTF1, DNAAF10, DPY19L2, DTWD1, DTX3, DUT,
DYNLT2, DYNLT2B, DYRK4, E2F5, EDA2R, EDC3, EED, EFCAB7, EID2B, EIF2D, EIF4A2, ELP1, ELP2, ENKD1, ENO2, EPC1, EPM2AIP1, ERCC1, EXOSC3, EZH1, FAM185A, FAM216A, FAM227B, FAM228B, FBXL2,
FGFR1OP2, FLT3LG, FMNL3, FNTA, FOXP1, FRA10AC1, FRG1, GABBR1, GATAD1, GATD1, GCFC2, GDI1, GDPD3, GEMIN8, GLT8D1, GNRH1, GPALPP1, GSDMD, HDX, HECTD2, HEMK1, HERC4, HIKESHI, HMGN2, HNRNPD,
HNRNPH3, IFFO1, IFI35, IFT20, IFT25, IFT81, IGIP, ILKAP, ING4, INPP4A, INPP5B, IQCB1, IRF4, ITGB1BP1, JAM3, JAZF1, KANSL3, KAT2A, KCNMB3, KCTD13, KCTD6, KCTD7, KHDC4, KIAA0753, KLC1,
KLHDC1, KPNA5, KRABD4, L3MBTL1, LARS1, LAS1L, LATS1, LIPT1, LIX1L, LMAN2L, LPXN, LRCH3, LRP11, LRRC37B, LRRC49, LUC7L3, LZTR1, MAP3K7, MAX, MED10, MED17, MED28, METAP1D, METTL3, MICA,
MICOS10, MISO1, MITD1, MLH3, MORN4, MOSMO, MPHOSPH8, MPLKIP, MRPL46, MSANTD2, MSS51, MUS81, N4BP2L2, NAALAD2, NAPB, NDUFAF7, NEK3, NFATC4, NIPSNAP3B, NOL8, NPHP1, NPHP3, NPIPA1, NRF1, NUP42,
NVL, OFD1, OGA, OGG1, ORC4, OSBPL7, OSGEPL1, P3H1, PAAF1, PABIR2, PAGR1, PARP16, PARP6, PCID2, PCNX4, PDCD7, PHC1, PHF11, PHYKPL, PIP4K2B, PMPCB, PMS1, PNISR, PNN, POGZ,
POLDIP3, POLG2, POLI, PPM1M, PPWD1, PRELID3A, PREPL, PRPF3, PRPF38A, PRR3, PSIP1, PTBP2, PTGR3, PWWP2A, PYCR2, RAB28, RABL2A, RAD51D, RAE1, RAPGEF6, RARG, RBM12B, RBM14, RBM4, RBM4B,
RBMX2, RFTN2, RFX3, RGL2, RGS17, RHOJ, RIC8B, RNASEH2C, RNF215, ROBO3, RPRD1A, RRP8, RUFY2, SCAI, SEC22A, SEMA4F, SENP5, SENP6, SEPTIN6, SERP2, SETD4, SGIP1, SH2B1, SHFL, SLC26A11,
SLC27A1, SLC27A5, SLC35A1, SLC38A6, SLC38A9, SLC4A5, SLC66A3, SLFN11, SMAD9, SMIM8, SMYD5, SNAPC3, SNRPN, SPAG8, SPATA7, SPEF2, SPIN2B, SRSF1, SSBP4, ST7L, STK32C, STX16, STX6, SUPT20H, SUPT3H,
TAF7, TARDBP, TAS2R14, TAS2R20, TBC1D19, TBCD, TBCK, TBX19, TCTN1, TEFM, TERF1, TEX261, TFB1M, TFCP2, TGDS, THAP3, THEM4, THOC1, THUMPD2, THYN1, TIGD1, TIGD7, TJAP1, TK2, TLCD5,
TMEM116, TMEM126B, TMEM138, TMEM260, TMEM50B, TRA2A, TRAF1, TRAPPC2, TRAPPC4, TRIM52, TRIM56, TRMT10B, TRMT13, TSPAN31, TTC14, TUBD1, TUBE1, U2SURP, UNK, UPF3B, UQCC1, UTP6, VAMP1, VAMP2, VPS45,
VPS72, WDR33, WDR75, WDR77, YAE1, ZBED11, ZBED5, ZBED8, ZBTB25, ZBTB26, ZBTB34, ZCCHC18, ZDHHC17, ZDHHC6, ZFAND1, ZFC3H1, ZFP14, ZFP2, ZFP62, ZFP90, ZKSCAN7, ZMYM6, ZNF133, ZNF140, ZNF169,
ZNF182, ZNF224, ZNF226, ZNF227, ZNF248, ZNF280D, ZNF286A, ZNF302, ZNF32, ZNF322, ZNF33B, ZNF343, ZNF345, ZNF354B, ZNF397, ZNF419, ZNF44, ZNF442, ZNF471, ZNF493, ZNF496, ZNF506, ZNF527, ZNF529, ZNF540,
ZNF546, ZNF558, ZNF559, ZNF569, ZNF571, ZNF585B, ZNF594, ZNF599, ZNF605, ZNF607, ZNF638, ZNF665, ZNF671, ZNF691, ZNF70, ZNF775, ZNF781, ZNF785, ZNF83, ZNF836, ZNF84, ZNF875, ZRANB2, ZRSR2, ZSCAN18,
ZSCAN26, ZSCAN30, ZSCAN9, ZSWIM7
